DisGeNET Gene-Disease Associations
Organism: Homo sapiens
Source: Harmonizome
Gene-disease associations sourced from curated repositories, GWAS catalogues, animal models and the scientific literature

Biliary Sludge: FASTK, POLE
Gout Tophaceous: ABCG2, SLC2A9
Polysubstance Dependence: CNR1
Primary Acquired Nasolacrimal Duct Obstruction: PIP, PRL
Exstrophy: FGF10
  Eversion of a hollow organ and exposure, inside out, and protruded through the abdominal wall. (Human Phenotype Ontology, HP_0100548)
Paroxysmal Sympathetic Hyperactivity: CLN3
Constrictive Bronchiolitis: ELN, IFNG, OGN
Liver Failure, Infantile, Transient: TRMU
Familial Sick Sinus Syndrome: AGT, MYH6, SCN5A
Precapillary Pulmonary Hypertension: MAPK8
Atrophy Of Vagina: CYP19A1
Breakthrough Infection: IL1A, IL1B
Hydranencephaly And Abnormal Genitalia: ARX
Knee Arthropathy: SMUG1
Inherited Epidermolysis Bullosa: ITGA6, LAMA3, LAMC2, NT5E, PLEC
Incipient Schizophrenia: ARHGEF7, ASCC1, CD40, COMT, NFKB1
Ectopic Posterior Pituitary Gland: POMC
Cortical Irregularity: COL1A1, SH3PXD2B
  An abnormal irregularity of cortical bone. (Human Phenotype Ontology, HP_0005731)
Centrocytic Lymphoma: BCL2, CCND1, IL6, IL6R, MME
Amr Syndrome: AHSG, LSS
Childhood Mixed Glioma: NOS1, NOS2
Menopausal Depression: BDNF, ESR2
Abnormality Of The Tibial Metaphysis: CHEK2, RB1, TP53
Calcium Deficiency: TNFRSF11B
Klebsiella Oxytoca Infection: REM1
Cancer And Pregnancy: HLA-G
Solitary Neurofibroma: USF1
Allergy To Vaccine: SLC26A5
Acquired Trigger Finger: PIP
Vulval Cancer Metastatic: CD274, CDKN2A, EGFR, TP53
